Organism: Homo sapiens
Source: Enrichr library GeDiPNet 2023
Set type: genes associated with a disease
Resource: http://gedipnet.bicnirrh.res.in/

Genes (14):
- BAP1 (BRCA1 associated deubiquitinase 1)
- CACNA2D1 (calcium voltage-gated channel auxiliary subunit alpha2delta 1)
- CLPTM1L (CLPTM1 like)
- CYSLTR2 (cysteinyl leukotriene receptor 2)
- EIF1AX (eukaryotic translation initiation factor 1A X-linked)
- GNA11 (G protein subunit alpha 11)
- GNAQ (G protein subunit alpha q)
- JMJD6 (jumonji domain containing 6, arginine demethylase and lysine hydroxylase)
- LRP1B (LDL receptor related protein 1B)
- OCA2 (OCA2 melanosomal transmembrane protein)
- PLCB4 (phospholipase C beta 4)
- SF3B1 (splicing factor 3b subunit 1)
- STAP1 (signal transducing adaptor family member 1)
- TDP1 (tyrosyl-DNA phosphodiesterase 1)

Gene list: Uveal Melanoma
